Relations of Homo sapiens CASP2 in curated interaction databases, through Pathway Commons

CASP2 interacts with ADCYAP1 (HPRD) [PMID 11972030]; ASXL2 (BioGRID) [PMID 33995658]; ATG7 (BioGRID) [PMID 33961781]; BAG4 (IntAct/BioGRID) [PMID 32296183]; BBOX1 (IntAct/BioGRID) [PMID 26186194, 28514442, 33961781]; BID (BioGRID/HPRD) [PMID 11399776, 11832478]; BIRC2 (BioGRID) [PMID 16701639, 29875129]; CASP1 (HPRD) [PMID 8044845]; CASP10 (BioGRID/HPRD) [PMID 8962078]; CASP14 (BioGRID/HPRD) [PMID 9792675]; CASP3 (BioGRID/HPRD) [PMID 8044845, 11399776, 18723680]; CASP7 (BioGRID/HPRD) [PMID 11399776]; CASP8 (BioGRID) [PMID 8962078, 11832478]; CCND3 (BioGRID/HPRD) [PMID 12011445]; CFLAR (HPRD) [PMID 9228018]; CIB1 (BioGRID) [PMID 10745097]; CRADD (BIND/IntAct/BioGRID/HPRD) [PMID 8985253, 11156409, 15073321, 16652156, 23049853, 25416956 and 5 more]; CRYAB (BioGRID) [PMID 23049853]; CSNK2A1 (HPRD) [PMID 16193064]; CUL3 (BioGRID) [PMID 35563538]; DCTN1 (HPRD) [PMID 11425872]; DSP (HPRD) [PMID 15500642]; EEF1A1 (IntAct/BioGRID) [PMID 21900206]; ELAVL1 (BioGRID) [PMID 19322201]; EPN3 (IntAct/BioGRID) [PMID 26186194, 28514442, 33961781].
CASP2 interacts with GOLGA3 (HPRD) [PMID 10791974]; GRB2 (IntAct/BioGRID) [PMID 21900206]; HNF4A (BIND) [PMID 14988562]; HNRNPK (IntAct/BioGRID) [PMID 28514442, 33961781]; HTRA2 (BioGRID) [PMID 29875129]; HTT (BIND) [PMID 14713958]; KAT6A (BioGRID) [PMID 33995658]; KPNA2 (HPRD) [PMID 12477715]; MDM2 (IntAct/BioGRID) [PMID 21726810]; MKRN2 (BioGRID) [PMID 32460013]; MZB1 (HPRD) [PMID 11350957]; NLRP1 (BioGRID/HPRD) [PMID 11076957]; NOD1 (BioGRID/HPRD) [PMID 10329646]; NOL3 (BioGRID/HPRD) [PMID 9560245]; NPAS1 (BioGRID) [PMID 33961781]; ONECUT1 (BIND) [PMID 14988562]; PDS5B (BioGRID) [PMID 35271311]; PIDD1 (IntAct/BioGRID) [PMID 15073321, 16360037, 16652156, 21415862, 22854598]; PNKP (HPRD) [PMID 15073321, 16652156]; PRKAB2 (IntAct/BioGRID) [PMID 32296183]; RAI1 (IntAct/BioGRID) [PMID 21900206]; RB1 (BIND/HPRD) [PMID 15735701]; RFXANK (BioGRID) [PMID 29362422]; RIN3 (IntAct/BioGRID) [PMID 32552912]; RPL30 (IntAct/BioGRID) [PMID 21988832].
CASP2 interacts with RXRA (IntAct/BioGRID) [PMID 21900206]; SERPINE1 (BioGRID) [PMID 35831314]; SPG11 (IntAct); SUMO1 (BioGRID) [PMID 15882978]; TNFRSF1A (BioGRID) [PMID 8985253]; TRAF1 (BioGRID) [PMID 29875129]; TRAF2 (BioGRID) [PMID 29875129]; TRAF3 (BioGRID) [PMID 29875129]; TRIM25 (BioGRID) [PMID 31842382]; TRIM67 (BioGRID) [PMID 36215168]; UBE2I (BioGRID) [PMID 15882978].
CASP2 is in a complex with CRADD (IntAct/CORUM) [PMID 14681455, 15073321, 17289572, 20158568]; PIDD1 (IntAct/CORUM) [PMID 14681455, 15073321, 17289572, 20158568].